Organism: Homo sapiens
Source: Harmonizome dataset GO Biological Process Annotations 2023
Set type: biological process
Association: gene-biological process associations from curated gene annotations
Measurement: association by literature curation

Genes (39):
- ACTN2 (actinin alpha 2)
- AKAP5 (A-kinase anchoring protein 5)
- AKAP6 (A-kinase anchoring protein 6)
- ANK2 (ankyrin 2)
- ANK3 (ankyrin 3)
- ANTKMT (adenine nucleotide translocase lysine methyltransferase)
- APEX1 (apurinic/apyrimidinic endodeoxyribonuclease 1)
- ATPSCKMT (ATP synthase c subunit lysine N-methyltransferase)
- CALM1 (calmodulin 1)
- CALM2 (calmodulin 2)
- CALM3 (calmodulin 3)
- CASQ1 (calsequestrin 1)
- CTSS (cathepsin S)
- EDN1 (endothelin 1)
- EDNRA (endothelin receptor type A)
- GAL (galanin and GMAP prepropeptide)
- GALR2 (galanin receptor 2)
- GSTM2 (glutathione S-transferase mu 2)
- GSTO1 (glutathione S-transferase omega 1)
- HTT (huntingtin)
- JPH2 (junctophilin 2)
- KCNIP2 (potassium voltage-gated channel interacting protein 2)
- LRRC26 (leucine rich repeat containing 26)
- LRRC38 (leucine rich repeat containing 38)
- LRRC52 (leucine rich repeat containing 52)
- LRRC55 (leucine rich repeat containing 55)
- P2RY6 (pyrimidinergic receptor P2Y6)
- PIRT (phosphoinositide interacting regulator of transient receptor potential channels)
- PKD2 (polycystin 2, transient receptor potential cation channel)
- PPP3CA (protein phosphatase 3 catalytic subunit alpha)
- PPP3CB (protein phosphatase 3 catalytic subunit beta)
- PPP3CC (protein phosphatase 3 catalytic subunit gamma)
- PPP3R1 (protein phosphatase 3 regulatory subunit B, alpha)
- PPP3R2 (protein phosphatase 3 regulatory subunit B, beta)
- STAC (SH3 and cysteine rich domain)
- STAC2 (SH3 and cysteine rich domain 2)
- STAC3 (SH3 and cysteine rich domain 3)
- TMSB4X (thymosin beta 4 X-linked)
- TRDN (triadin)

Gene set: positive regulation of cation channel activity
Any process that activates or increases the frequency, rate or extent of cation channel activity. (Gene Ontology, GO_2001259)
Link: http://amigo.geneontology.org/amigo/term/GO_2001259
